Organism: Homo sapiens
Source: Alliance of Genome Resources disease annotations
Evidence codes: IAGP association of genotype and phenotype; IEA electronic annotation

Associated genes (2):
- HINT1 (histidine triad nucleotide binding protein 1): implicated via orthology, IEA based on HNT1 (Sce) | implicated, IAGP
- HINT2 (histidine triad nucleotide binding protein 2): implicated via orthology, IEA based on HNT1 (Sce)

Disease: Gamstorp-Wohlfart syndrome
A syndrome characterized by progressive weakness and atrophy of muscles in feet, legs and hands. In some patients the syndrome also causes decreased sensitivity to touch, heat or cold, particularly in the lower arms or legs.
Identifier: DOID:0050526
Synonyms: acquired neuromyotonia; AUTOSOMAL RECESSIVE AXONAL NEUROPATHY WITH NEUROMYOTONIA; autosomal recessive neuromyotonia and axonal neuropathy; continuous muscle activity syndrome; Continuous Myokymia; continuous myokymias
Parent terms: is a muscular disease; is a syndrome
